microRNA set: Disp3
Species: Mus musculus
Database: miEAA, miRTarBase mature

microRNAs (14):
- mmu-miR-10a-5p
- mmu-miR-10b-5p
- mmu-miR-181a-5p
- mmu-miR-181b-5p
- mmu-miR-181c-5p
- mmu-miR-181d-5p
- mmu-miR-290a-5p
- mmu-miR-292a-5p
- mmu-miR-339-5p
- mmu-miR-5098
- mmu-miR-5108
- mmu-miR-665-3p
- mmu-miR-690
- mmu-miR-706
